# Supernumerary metacarpal bones

Organism: Homo sapiens
Source: Human Phenotype Ontology gene annotations

The presence of more than the normal number of metacarpal bones.

Genes with this phenotype in their diseases (2):
- GLI3 (GLI family zinc finger 3): Pallister-Hall syndrome (ORPHA:672, frequent)
- LMBR1 (limb development membrane protein 1): syndactyly type 4 (OMIM:186200)

Further genes annotated to more specific terms (2):
HOXD13, SHH

Identifier: HP:0005917
Synonyms: Extra long bones of hand
Parent terms: is a Abnormal metacarpal morphology
Child terms with annotated genes: 6 metacarpals (3)
